Organism: Gallus gallus
Source: Gene Ontology annotations
Aspect: biological process
Evidence codes: IEA electronic annotation; ISS sequence or structural similarity

Genes annotated directly (1):
- VIL1 (villin 1): involved in, IEA; ISS

Genes annotated directly: involved in, IEA (5):
GSN SCIN SPTB SPTBN1 SPTBN2

Further genes annotated to more specific terms (20):
- LMOD3 (leiomodin 3)
- CAPZA2
- TMOD2 (tropomodulin 2)
- TMOD3 (tropomodulin 3)
- SVIL (supervillin)
- LMOD2 (leiomodin 2)
- HSPB1 (heat shock protein family B (small) member 1)
- TMOD4 (tropomodulin 4)
- TWF2 (twinfilin actin binding protein 2)
- CAPZB
- ADD1 (adducin 1)
- CAPZA3
- ADD3 (adducin 3 (gamma))
- ADD2 (adducin 2)
- FLII (FLII, actin remodeling protein)
- VILL (villin like)
- TMOD1 (tropomodulin 1)
- LMOD1 (leiomodin 1)
- CAPG
- CAPZA1

GO term: actin filament capping
The binding of a protein or protein complex to the end of an actin filament, thus preventing the addition, exchange or removal of further actin subunits.
Identifier: GO:0051693
Parent terms: is a negative regulation of actin filament depolymerization; is a negative regulation of actin filament polymerization
Child terms with annotated genes: barbed-end actin filament capping (16); pointed-end actin filament capping (7)
